Set: mir1
Organism: Homo sapiens
Source: Harmonizome dataset GeneRIF Biological Term Annotations
Set type: biological term
Association: gene-biological term associations from literature-supported statements describing functions of genes
Measurement: association by literature curation

Genes (33):
- API5 (apoptosis inhibitor 5)
- CCND2 (cyclin D2)
- FBLN2 (fibulin 2)
- FSD1 (fibronectin type III and SPRY domain containing 1)
- GJA1 (gap junction protein alpha 1)
- HLA-B (major histocompatibility complex, class I, B)
- HSPB1 (heat shock protein family B (small) member 1)
- IGF1 (insulin like growth factor 1)
- LASP1 (LIM and SH3 protein 1)
- MACC1 (MET transcriptional regulator MACC1)
- MET (MET proto-oncogene, receptor tyrosine kinase)
- MIR1-1 (microRNA 1-1)
- MIR1-2 (microRNA 1-2)
- MIR126 (microRNA 126)
- MIR133A1 (microRNA 133a-1)
- MIR133B (microRNA 133b)
- MIR145 (microRNA 145)
- MIR206 (microRNA 206)
- MIR208A (microRNA 208a)
- MIR218-1 (microRNA 218-1)
- MIR499A (microRNA 499a)
- MPL (MPL proto-oncogene, thrombopoietin receptor)
- NFE2L2 (NFE2 like bZIP transcription factor 2)
- NOTCH3 (notch receptor 3)
- PAX3 (paired box 3)
- PIK3CA (phosphatidylinositol-4,5-bisphosphate 3-kinase catalytic subunit alpha)
- PTMA (prothymosin alpha)
- SNAI2 (snail family transcriptional repressor 2)
- SRF (serum response factor)
- SRSF9 (serine and arginine rich splicing factor 9)
- TAGLN2 (transgelin 2)
- TARDBP (TAR DNA binding protein)
- VEGFA (vascular endothelial growth factor A)
